Set: AM38
Species: Homo sapiens
Database: Harmonizome dataset CCLE Cell Line Gene Expression Profiles
Set type: cell line
Association: gene-cell line associations by differential expression of gene across cell lines
Measurement: gene expression by microarray

High expression (253):
CCDC172, RBMY2FP, TDRG1, LOC100505716, KCNU1, FAM9A, ADAMTS6, LOC100506557, LAYN, LOC646268, MACIR, SPMIP9, NMT2, CATSPERD, LOC100499489, CTNNAL1, PAX1, SLC6A1, LRRC18, FAM9B, NF2, HHAT, OR51B5, CFAP58, SUGT1P1,
C5orf58, SERPINB7, CRADD, BABAM2, AJAP1, LINC02860, KRTAP4-7, KRTAP4-8, SORCS3, RCVRN, SGCZ, FJX1, MAGEA11, TRIM61, EIF2B2, PTGFR, PLCZ1, COL13A1, FARSB, LOC100505718, BTG4, DIRAS3, TSGA10, WDR20, PRKAG2,
ESM1, HOPX, MOSMO, GTF2F2, PLAC1, MMP3, TMPRSS15, LINC02915, ANAPC13, LOC100506974, BIRC2, LRRC59, CCBE1, MGC27382, MPP4, S100G, KRTAP4-9, OR51B4, OR51I1, NOCT, CYP20A1, MAGEA10, PAGE1, IL24, CPA4,
LOC100128840, AXDND1, BCO2, LOC257396, INSC, ABCC12, SLC25A3, MAGEB18, LHB, JARID2-AS1, LOC100506107, LRRFIP2, ASCC3, DYNC1H1, G0S2, PGM2, RFC5, CSMD3, DAW1, MOCS2, AASDHPPT, CFAP54, TIE1, LOC100130938, ZCCHC4,
POLA2, TRIM5, GRPR, DDIAS, LOC100507330, TEX101, DDB2, UAP1, LTF, GPR4, ANKRD50, OSGEPL1, ASB1, FSTL5, NCAPG, VEPH1, MRPL17, LINC01551, PPP1R3A, HIKESHI, TAFA2, FEZ2, LOC643201, TMEM126A, KCNV2,
CWC15, BTF3, TUBA3C, RAPH1, LINC01587, JRKL, RRAS2, MAPKAP1, AOX1, HOXB6, PPDPFL, SYTL2, CLEC12B, KRT81, SAMD3, GLB1L3, GRPEL1, PRPF18, APLN, FDXACB1, MTERF3, ADAMTSL1, BLID, PRND, SDHD,
PTX3, OR2M4, RNF4, ECI2, ZNF674, FGF1, WNK4, FAM171A1, TEX19, LYAR, PSG1, TRHDE, CMC1, CCDC90B, IL23R, TMEM207, UQCC1, TRAV23DV6, F2RL2, SEC22A, NAT2, CAMK1G, KRT10-AS1, MGLL, FKBP1A,
FAM24B, HBE1, ADRB2, COPB1, SMURF2, OLAH, PFDN1, SMG6, ELK3, TMEM92, NMNAT2, PAQR3, DNAH11, TMPRSS5, SVIP, PDE1C, MMADHC, MRE11, HSD11B1, SULT1B1, PDGFC, C2orf69, TAF9, DYSF, LOC152225,
CCNK, FMO3, COQ2, DIO2, LINC00474, BAX, MGC45800, MYH16, CSTF3, PTCD2, MIR4500HG, KXD1, ALKBH8, ANKRD28, NOP14-AS1, LOC100506405, NOAZFP, CRK, SBSN, ELFN2, SEC22B, HCFC1R1, HAUS3, ABHD5, SSR3,
SUGCT, WDFY2, WWC1, PGBD4, PDP1, SWI5, MMP1, NUDT5, SNHG9, EHD4, PSTK, THUMPD3, PIWIL1, RARB, NSD2, RBM45, SMIM7, ADGRL4, ARSK, GSTO1, POLM, PPARD, METTL5, FBXL16, FAM133A,
ATL3, RAD51D, FAHD2A

Low expression (178):
ATP23, CPN2, PRPS2, CHCHD10, PPCS, YDJC, GMIP, POLR2K, RHBDD1, ST20-AS1, LSMEM1, C19orf18, CNGA4, SLC25A41, ZNF585B, HSPA1L, AMT, SHD, GGA2, NEIL1, TRBV25-1, RALGDS, COMMD7, ZFYVE19, ODF2L,
COG7, FIMP1, LCNL1, CLCNKB, CCL1, GABARAPL3, ADIRF, TMEM268, PODNL1, CHRNB1, PLA2G4F, ADRA1D, PLD6, C2orf68, CASD1, IGHV3-73, TTYH1, TNFRSF13C, LOC100133461, RAB11FIP1, KHDRBS2, NMB, GYS2, FCRL1, NSG2,
NSUN5, LRRC37A3, CYP21A2, FLOT2, SMCO1, CCDC196, ZNF575, R3HDML, CLDN3, SLC39A4, PCDHGA1, MGC2889, SLC6A3, ATAD3C, CRY2, BFSP1, JMJD8, PEX11A, LOC285819, CRABP1, CACFD1, CATSPERT, IL18BP, PDLIM1, NEURL2,
SECTM1, PRSS27, BRSK2, NPVF, SPHAR, EPRS1, NFATC2, GRIN2C, SPIDR, H6PD, HTR6, ANKRD19P, CTSW, GUCY1B2, OBSCN, NPPC, LOC100505555, EPCIP-AS1, ALPK2, ERVW-1, BAALC, RPGRIP1, PSMD5, KIF19, LACTB2,
TP53TG5, LOC100506498, CUX1, DPP7, RSPH3, LOC284023, RHPN2, ACOXL, BICRAL, FLNB-AS1, SDR9C7, KATNAL2, KRTAP11-1, FCN3, RCOR3, SIMC1, ECH1, PWWP2A, ZNF75D, SCYL3, EFCAB6, LINC00466, LRP5L, WDR24, LOC692247,
RFPL1, ST13, ZNF514, TSPYL3, MYLIP, CNNM1, KCNJ4, SFXN5, CNGA3, GPR20, FUOM, FOXS1, SPPL2A, RBPMS2, SMYD1, HHLA2, PJVK, GARIN5B, MGAT5, CCR2, ABHD16A, TPD52, IL22, ATP11C, MYD88,
CAMKMT, PKD2L1, NOVA2, LOC648691, TREML2, SSH1, CEND1, PPP1R3D, FOCAD, OR2K2, KRT14, PNRC1, CCNO, ADGRF2P, FOXL2, TMPRSS6, SAMTOR, SEL1L2, LOC100507487, VWA8, WDR81, RNF130, C17orf100, UBOX5, LILRB5,
CYGB, PTPRT, RRP1B
